Set: Aortic Aneurysm, Thoracic
Species: Homo sapiens
Database: Harmonizome dataset HuGE Navigator Gene-Phenotype Associations
Set type: phenotype
Association: gene-phenotype associations by automated GWAS curation
Measurement: genetic association by text-mining

Genes (19):
ACE TGFBR2 MMP2 HSPA8 TGFB2 FBN1 ACTA2 TNF MMP1 COL3A1 TLR4 NOS3 MYH11 MMP3 TGFBR1 GPX1 THBS2 MMP9 AGT
